Structure: Ppd10 neuroblast
Species: Drosophila melanogaster
Database: Alliance of Genome Resources curated wild-type expression
Description: Neuroblast 10 of the dorsal posterior protocerebrum.
Identifier: FBbt:00005936
Parent terms: is a dorsal posterior protocerebral neuroblast

Genes expressed here (1):
- tll (tailless): (embryonic stage 10, in situ reporter) PMID:12835380; (embryonic stage 11, in situ reporter) PMID:12835380
